Gene set: vasomotor rhinitis
Species: Homo sapiens
Database: Harmonizome dataset DISEASES Text-mining Gene-Disease Association Evidence Scores
Description: A rhinitis which involves a hypersensitive reaction to various potentially irritating stimuli such as changes in weather, temperature, or barometric pressure, chemical irritants such as smoke, ozone, pollution, perfumes, and aerosol sprays, psychological stress and emotional shocks, medications, alcohol, and spicy food. (Human Disease Ontology, DOID_4730)
Set type: disease
Association: gene-disease associations from automated text-mining of biomedical literature
Measurement: association by text-mining

Genes (31):
TAC1, NPS, IFT122, SUCLG1, MUC7, MMUT, CCL24, VIP, TACR2, CMA1, GART, CALCA, RNASE3, NPY, MUC4, MUC6, CD46, MLX, DECR1, FLNA, CD55, NOTCH1, CD59, C3, MUC2,
TLR9, GRP, CD79A, MUC5B, STAT1, ICAM1
